Organism: Schizosaccharomyces pombe
Source: Gene Ontology annotations
Aspect: cellular component
Evidence codes: IBA biological aspect of ancestor; IEA electronic annotation; ISO sequence orthology

Genes annotated directly (1):
- gcn20 (AAA family ATPase Gcn20): is active in, ISO

Genes annotated directly: is active in, IBA (6):
- dom34 (translation release factor eRF1 family protein)
- ubi1 (ubiquitin-60S ribosomal protein L40 fusion protein)
- ubi2 (ubiquitin-60S ribosomal protein L40 fusion protein)
- ubi3 (ubiquitin-40S ribosomal protein S31 fusion protein)
- ubi4 (ubiquitin)
- ubi5 (ubiquitin-40S ribosomal protein S31 fusion protein)

Genes annotated directly: located in, IEA (8):
rpl2401, rpl2402, rpl501, rpl502, rps1201, rps1202, rps21, rps3

Further genes annotated to more specific terms (130):
rpl1001, rpl1002, rpl101, rpl102, rpl1101, rpl1102, rpl1201, rpl1202, rpl13, rpl14, rpl15, rpl1502, rpl1601, rpl1602, rpl1603, rpl1701, rpl1702, rpl1801, rpl1802, rpl1901, rpl1902, rpl2001, rpl2002, rpl2101, rpl2102,
rpl22, rpl2301, rpl2302, rpl2501, rpl2502, rpl26, rpl2701, rpl2702, rpl2801, rpl2802, rpl29, rpl3001, rpl3002, rpl301, rpl302, rpl31, rpl3201, rpl3202, rpl3401, rpl3402, rpl35, rpl35A01, rpl35A02, rpl3601, rpl3602,
rpl3702, rpl3703, rpl3801, rpl3802, rpl39, rpl401, rpl402, rpl4101, rpl4102, rpl42, rpl4301, rpl4302, rpl44, rpl6, rpl701, rpl702, rpl8, rpl801, rpl802, rpl803, rpl901, rpl902, rpp0, rpp101, rpp102,
rpp103, rpp201, rpp202, rpp203, rps001, rps002, rps1001, rps1002, rps101, rps102, rps1101, rps1102, rps13, rps1401, rps1402, rps1501, rps1502, rps1601, rps1602, rps1701, rps1702, rps1801, rps1802, rps1901, rps1902,
rps2, rps20, rps2201, rps2202, rps23, rps2302, rps2401, rps2402, rps2501, rps2502, rps2601, rps2602, rps27, rps2801, rps2802, rps29, rps3001, rps3002, rps401, rps402, rps403, rps5, rps502, rps601, rps602,
rps7, rps801, rps802, rps901, rps902

GO term: cytosolic ribosome
A ribosome located in the cytosol.
Identifier: GO:0022626
Parent terms: is a ribosome; part of cytosol
Child terms with annotated genes: cytosolic large ribosomal subunit (85); cytosolic small ribosomal subunit (59)
